Compound: DAM
Species: Homo sapiens
Database: Probes & Drugs

Targets (4):
- BLM (BLM RecQ like helicase): biochemical pActivity 8.55
- NPSR1 (neuropeptide S receptor 1): biochemical pActivity 4.5
- PMP22 (peripheral myelin protein 22): biochemical pActivity 4.07
- THRB (thyroid hormone receptor beta): biochemical pActivity 6.9
